Organism: Rattus norvegicus
Source: Alliance of Genome Resources disease annotations
Evidence codes: IEA electronic annotation

Associated genes (1):
- Ptch1 (patched 1): implicated via orthology, IEA based on PTCH1 (Hsa)

Disease: basaloid squamous cell carcinoma
A squamous cell carcinoma that has a solid, closely packed growth of cells with hyperchromatic nuclei, scant cytoplasm, small cystic spaces, and foci of necrosis. It has overlying squamous dysplasia, rare foci of overt keratinization, and/or coexistent keratinizing squamous cell carcinoma.
Identifier: DOID:5522
Synonyms: Basaloid carcinoma
Parent terms: is a squamous cell carcinoma; is a basal cell carcinoma
